Organism: Homo sapiens
Source: Enrichr library Rummagene signatures
Set type: gene sets mined from supplementary tables of open-access papers
Resource: https://rummagene.com/

Labelled up (389):
ABCG1, ACOT7, ADA, ADAMTS1, ADCY4, ADCYAP1R1, ADGRL4, ADM, ADPRH, AGTR1, AIF1, AIFM1, AMIGO3, ANGPT1, ANPEP, AP2A2, AP2S1, APAF1, APOBEC1, APOC1, APOC4, ARG1, ARHGAP4, ARPC1B, ARRB2,
ATF3, AURKB, B4GALT1, BAIAP2, BAK1, BASP1, BAX, BCAT1, BCL2A1, BIRC2, BIRC5, BLVRA, BMP15, BST1, BTNL2, C1GALT1, C1S, C2, C3, C5AR1, CARHSP1, CASP3, CASP6, CASP8, CCL11,
CCL13, CCL17, CCL18, CCL20, CCL3, CCL3L1, CCL3L3, CCL4, CCL4L1, CCL4L2, CCL5, CCL8, CCN5, CCND3, CCR1, CCR2, CCR5, CD14, CD2, CD37, CD38, CD4, CD40, CD44, CD53,
CD74, CD79B, CD82, CEBPB, CEBPD, CFLAR, CISH, CKLF, CLIP2, CMKLR1, COL12A1, COL18A1, COL5A2, COL5A3, CORO1A, CORO1B, CPLX1, CREM, CRLF2, CST3, CTSZ, CX3CR1, CXCL1, CXCL10, CXCL2,
CXCL3, CXCL5, CXCL6, CXCR2, CXCR4, CYBA, CYBB, CYP4B1, CYP7B1, DBNL, DCPS, DDAH1, DDOST, DLL1, EHD4, EMB, ENPP1, ENTPD1, ERP29, ESS2, ESYT1, EVL, F2R, FABP7, FADS3,
FGA, FGF7, FGL2, FGR, FST, FZD1, FZD2, GADD45A, GALNT1, GAMT, GAS6, GBP1, GBP2, GBP3, GCH1, GGCX, GMFG, GNRHR, GPNMB, GRK5, HAS2, HAVCR1, HCK, HDAC4, HDC,
HFE, HGS, HIF1A, HIP1, HLA-DMA, HLA-DMB, HMMR, HMOX1, HNRNPAB, HP, HPR, HPSE, HSP90AA1, HSP90AA4P, HTR2B, ICAM1, ICOS, IGF1, IGSF6, IL13RA1, IL1R2, IL1RN, IL2RG, IL33R, IL4R,
IL6, IL6R, IL7, INPP5D, IRF1, ITGAE, ITGAM, ITGB3, ITGB7, JAK2, JUNB, KCNAB2, KCNE3, KCNJ15, KCNN4, KIF15, KMO, KPNB1, KRTDAP, LAPTM5, LBP, LCN2, LCP2, LFNG, LGMN,
LIPA, LITAF, LMNB1, LOX, LRAT, LST1, LTBP2, MACROH2A1, MAL, MAPK10, MASP1, MATK, MEFV, MEGF6, MET, MMP12, MMP13, MMP14, MMP23B, MMP3, MPEG1, MT1X, MT2A, MX1, MX2,
MYH9, MYOG, NCF1, NCF1B, NCF1C, NEK6, NFIL3, NFKB1, NFKBIA, NINJ1, NMT1, NOS2, NOS3, NOX4, NPR1, NSF, NTRK2, OAS1, ODC1, OGFR, OLIG1, OLR1, OPLAH, ORM1, ORM2,
P2RX4, P2RY6, P3H4, PAFAH1B3, PCDHGC3, PCSK5, PDE4B, PDIA4, PGAP6, PGLYRP1, PIP4K2A, PKN1, PLA2G2A, PLAA, PLAU, PLAUR, PLCB1, PLK1, PLOD3, PLPP1, PLSCR1, POLA1, POU3F1, PPBP, PRKCB,
PSMB8, PSMB9, PTAFR, PTGER4, PTGES, PTGFR, PTN, PTPN1, PTPRC, PTPRE, PTPRJ, PTPRO, PTS, PTTG1, PTTG2, PTTG3P, PXK, RAB13, RAB4B, RALGDS, RAN, RASA3, RBM14, RBM14-RBM4, RET,
RGS19, RGS2, RIPK3, RNF4, RPA2, RPS6KA1, RRAD, RUNX1, S1PR3, SAMD4B, SAMSN1, SARDH, SCAMP4, SCARB1, SCARB2, SDC4, SELE, SELL, SELP, SERPINE1, SERPINH1, SFRP1, SFRP2, SFRP4, SHOX2,
SIRPA, SKAP2, SLA, SLC11A1, SLC13A3, SLC15A3, SLC1A3, SLC25A25, SLC28A2, SLC29A3, SLC44A1, SLC5A2, SLC7A7, SLCO2A1, SLPI, SNX1, SOCS3, SOD2, SORD, SORL1, SPESP1, SPN, SRC, SSTR1, ST8SIA4,
STAR, STC2, STMN2, STX2, STX3, STX7, SV2B, SYK, TALDO1, TAP1, TBXAS1, TFPI, TFPI2, TGFB1, TGM2, TIMELESS, TIMP1, TMEM37, TNC, TNF, TP53, TPP1, TRB, TRBC1, TRBC2,
TRPV2, TXNRD1, UBD, UGT1A10, UGT1A7, UGT1A8, UGT1A9, VAV1, VCAN, VEGFD, VMP1, VWF, ZFP36, ZNF354C

Set: PMC1064886-ar1458-S1.xls-up-regulated-Gene Name
Study: PMC1064886
